microRNA set: Dll1
Species: Mus musculus
Database: miEAA, miRTarBase mature

microRNAs (6):
mmu-miR-26a-5p, mmu-miR-34a-5p, mmu-miR-124-5p, mmu-miR-1929-5p, mmu-miR-1958, mmu-miR-34a-3p
